# UPF2 (UPF2 regulator of nonsense mediated mRNA decay)

Organism: Homo sapiens
Source: TFLink, small-scale evidence

Targets (1):
- UPF1 (UPF1 RNA helicase and ATPase): inferred by curator [TRRUST]; PMID 19095803, 29087512
